# phosphotransferase activity, for other substituted phosphate groups

Organism: Danio rerio
Source: Gene Ontology annotations
Aspect: molecular function
Evidence codes: IEA electronic annotation

Catalysis of the transfer of a substituted phosphate group, other than diphosphate or nucleotidyl residues, from one compound (donor) to a another (acceptor).

Genes annotated directly: enables, IEA (10):
cept1a, cept1b, chpt1, samd8a, samd8b, selenoi, sgms1a, sgms2a, si:ch1073-145m9.1, tmem269

Further genes annotated to more specific terms (8):
gnptab, pgs1, pigg, pign, pigo, ptdss1a, ptdss1b, ptdss2

Identifier: GO:0016780
Parent terms: is a transferase activity, transferring phosphorus-containing groups
Child terms with annotated genes: ceramide phosphoethanolamine synthase activity (1); UDP-N-acetylglucosamine-lysosomal-enzyme N-acetylglucosaminephosphotransferase activity (1); CDP-alcohol phosphatidyltransferase activity (5); sphingomyelin synthase activity (2); 1-alkenyl-2-acylglycerol choline phosphotransferase activity (2); ceramide cholinephosphotransferase activity (1); mannose-ethanolamine phosphotransferase activity (3); L-serine-phosphatidylethanolamine phosphatidyltransferase activity (3); L-serine-phosphatidylcholine phosphatidyltransferase activity (1)
